Organism: Macaca mulatta
Source: Gene Ontology annotations
Aspect: biological process
Evidence codes: IEA electronic annotation

Genes annotated directly: involved in, IEA (6):
- CORO1C (coronin 1C)
- VIL1 (villin 1)
- ENPP2 (ectonucleotide pyrophosphatase/phosphodiesterase 2)
- SRC (SRC proto-oncogene, non-receptor tyrosine kinase)
- RREB1 (ras responsive element binding protein 1)
- CORO1B (coronin 1B)

GO term: positive regulation of lamellipodium morphogenesis
Any process that activates or increases the frequency, rate or extent of lamellipodium morphogenesis.
Identifier: GO:2000394
Parent terms: is a positive regulation of developmental process; is a positive regulation of lamellipodium organization; is a regulation of lamellipodium morphogenesis
Regulates: positively regulates lamellipodium morphogenesis
